# NADP binding

Organism: Pseudomonas aeruginosa PAO1
Source: Gene Ontology annotations
Aspect: molecular function
Evidence codes: IBA biological aspect of ancestor; IEA electronic annotation; ISS sequence or structural similarity

Binding to nicotinamide-adenine dinucleotide phosphate, a coenzyme involved in many redox and biosynthetic reactions; binding may be to either the oxidized form, NADP+, or the reduced form, NADPH.

Genes annotated directly (5):
- panE (2-dehydropantoate 2-reductase): enables, IBA
- folA (dihydrofolate reductase): enables, IEA; IBA
- fabG (3-oxoacyl-[acyl-carrier-protein] reductase FabG): enables, ISS
- pntAA (NAD(P) transhydrogenase subunit alpha): enables, IBA
- PA3507 (short-chain dehydrogenase): enables, IBA

Genes annotated directly: enables, IEA (27):
aroE, asd, dapB, gap, hemA, hom, ilvC, mmsB, nirB, PA0743, PA1208, PA1500, PA1538, PA1576, PA2097, PA2199, PA3001, PA3312, PA3505, PA3723, PA4657, PA5439, pntB, proA, rfaD,
ribD, zwf

Further genes annotated to more specific terms (5):
- argC (N-acetyl-gamma-glutamyl-phosphate reductase)
- dxr (1-deoxy-D-xylulose 5-phosphate reductoisomerase)
- gmd (GDP-mannose 4,6-dehydratase)
- PA1252 (bifunctional Delta(1)-pyrroline-2-carboxylate/Delta(1)-piperideine-2-carboxylate reductase)
- rmd (oxidoreductase Rmd)

Identifier: GO:0050661
Synonyms: nicotinamide adenine dinucleotide phosphate binding
Parent terms: is a adenyl nucleotide binding
Child terms with annotated genes: NADP+ binding (4); NADPH binding (2)
